Disease: hypogonadotropic hypogonadism 21 with or without anosmia
Species: Homo sapiens
Database: GenCC gene-disease validity submissions
Identifier: MONDO:0014107

Genes (1):
- FLRT3 (fibronectin leucine rich transmembrane protein 3): limited (autosomal dominant, Ambry Genetics); limited (unknown, Labcorp Genetics (formerly Invitae)) PMID:23643382 PMID:31200363; limited (autosomal dominant, PanelApp Australia) PMID:23643382 PMID:31200363
